Gene set: Metastatic squamous neck cancer with occult primary
Species: Homo sapiens
Database: Enrichr library Rare Diseases AutoRIF ARCHS4 Predictions
Set type: genes associated with a disease
Resource: https://amp.pharm.mssm.edu/geneshot/

Genes (200):
ACTN1, ACTN4, ADAM9, ADGRF4, ADH1C, AKT1S1, ARHGEF5, ATP2A2, ATP8B1, B3GNT3, BCAR1, BCAR3, BDKRB2, C1R, C1S, CAPN2, CAPN5, CAVIN1, CBLC, CCDC9B, CCN1, CD151, CD248, CD81, CD9,
CDC42BPB, CDC42EP1, CDC42EP5, CDH17, CDKN2B, CDX1, CDX2, CEP170B, CLCA4, CLDN7, CLIC4, CLPTM1, CLRN3, CLTB, CNOT12, COL16A1, COL6A1, COL6A2, CRAT, CREB3L1, CTNNA1, CTNND1, CWH43, CYFIP1, DAB2IP,
DAG1, DAPK3, DSC2, DSC3, DSG2, DSP, DVL1, EFEMP2, EHD2, EHF, EMP1, EPAS1, EPHA2, ESRRA, EXT1, EXT2, F3, FAM3D, FBLIM1, FERMT1, FHIP1A, FRMD6, FUT3, FXYD3, GAS6,
GIPC1, GJB2, GJB3, GNA11, GNG12, GOLM1, GPA33, GPC1, GPR15LG, GUCY2C, HDLBP, HSD11B2, HSPB6, IGFBP6, INF2, IRF6, ITGA2, ITGB1, ITGB5, JUP, KDELR2, KIAA1671, KIF1C, KLF5, KRT20,
LAD1, LAMB2, LAMC1, LAMP1, LAPTM4A, LDHD, LGALS4, LIMA1, LMNA, LYPD8, MALL, MAP4, MGAT4B, MGLL, MICALL1, MISP, MLEC, MMP14, MRC2, MST1R, MYH14, MYO1B, MYO1C, MYO1D, MYO1E,
MYO5B, MYOF, NBL1, NDRG1, NDST1, NFE2L1, NFIX, NIBAN2, NT5E, NXPE4, OSMR, PACSIN3, PARVA, PCK1, PERP, PGM1, PHGR1, PKP3, PLCB3, PLCD3, POF1B, PPARD, PPP1R3C, PRR15L, PRSS8,
PTPRK, PVR, PXDC1, RAB11FIP5, RHOC, RRAS, RRBP1, S100A16, SACK1G, SASH1, SDC1, SDC4, SDCBP2, SDF4, SEC61A1, SERINC2, SERPINB5, SETD7, SFN, SH3D19, SH3PXD2A, SHB, SHC1, SLC20A2, SLC26A3,
SLC27A4, SLC9A3, SMTN, SNX33, SNX9, SPINT1, SPSB1, ST14, SUCLG2, SYNPO, TAX1BP3, TCEA3, TIMP2, TM9SF3, TMBIM1, TMEM54, TMPRSS2, TNFRSF12A, TPM2, TPM4, TRIP10, TSPAN8, TUBB6, VASN, ZDHHC5
